Factor: zip-5 (BZIP domain-containing protein)
Species: Caenorhabditis elegans
Database: GTRD 18.06
Method: at least one ChIP-seq meta-cluster of the factor in the promoter, -1000 to +100 bp from the transcription start site

Bound genes (89):
21ur-12468, akap-17A, app-1, atad-3, B0334.12, B0511.17, B0523.6, bag-1, C07H6.2, C13G3.6, C13G3.8, C14F11.14, ced-5, coa-3, cpsf-1, cyn-10, dnj-28, ech-5, eel-1, eif-3.E, exos-8, F01D4.5, F10E9.11, F10E9.4, F10E9.5,
F10E9.7, F26G1.1, F32E10.10, F35D11.4, F56B3.11, F59C6.15, F59C6.18, F59C6.19, hach-1, idhg-1, intk-1, K05C4.2, K12H4.5, kgb-1, lig-4, lin-35, M01F1.9, mlcd-1, mppb-1, mrps-28, mrps-35, mtcu-2, nmad-1, npp-6, nrde-2,
plrg-1, pph-4.1, pptr-2, R12C12.8, rae-1, sas-4, sluh-7, snr-1, snx-13, spd-5, spe-48, spgt-1, sre-23, sup-5, supr-1, sws-1, T03F7.14, T03F7.8, T07A9.12, T07F10.3, T13C5.6, T19B4.8, T19B4.9, twk-5, vps-51,
W03C9.9, Y32B12B.4, Y41D4A.4, Y41D4A.6, Y43F8C.22, Y54E10A.10, Y62F5A.12, Y73B6BL.29, Y75B8A.31, ZC455.14, ZC455.t1, ZK265.10, ZK994.7, ZK994.t2
